# glycogen storage disease IXa1

Organism: Homo sapiens
Source: Rat Genome Database disease ontology annotations
Evidence codes: IAGP association of genotype and phenotype

A glycogen storage disease IX characterized by hepatomegaly, growth retardation, elevation of glutamate-pyruvate transaminase and glutamate-oxaloacetate transaminase, hypercholesterolemia, hypertriglyceridemia, and fasting hyperketosis, but symptoms gradually disappear with age, that has material basis in X-linked inheritance of mutation in the PHKA2 gene on chromosome Xp22.

Genes annotated directly (1):
- PHKA2 (phosphorylase kinase regulatory subunit alpha 2): IAGP from ClinVar; IAGP from OMIM; IAGP from ClinVar PMID:10330341; 13 more

Identifier: DOID:0111042
Synonyms: glycogenosis type 9A; glycogenosis type IXa; glycogen storage disease type 9A; glycogen storage disease type IXa; GSD9A; GSD type 9A
Parent terms: is a glycogen storage disease IX; is a X-linked recessive disease
